Organism: Homo sapiens
Source: Rat Genome Database disease ontology annotations
Evidence codes: IAGP association of genotype and phenotype; IEP expression pattern

Genes annotated directly (5):
- HLA-DQB1 (major histocompatibility complex, class II, DQ beta 1): susceptibility, IAGP PMID:19722042; IAGP PMID:22786832
- HLA-DRB1 (major histocompatibility complex, class II, DR beta 1): susceptibility, IAGP PMID:15201511; IAGP PMID:19722042; IAGP PMID:22786832
- HLA-DRB5 (major histocompatibility complex, class II, DR beta 5): susceptibility, IAGP PMID:15201511
- IFNG (interferon gamma): disease progression, IEP PMID:11063842
- NEFL (neurofilament light chain): disease progression, IEP PMID:31383792

Disease: acute disseminated encephalomyelitis
An encephalomyelitis characterized by inflammation located in brain and located in spinal cord that damages myelin. It usually occurs after viral infection, but also following vaccination, bacterial or parasitic infection.
Identifier: DOID:639
Synonyms: acute disseminated encephalitis; acute disseminated encephalomyelitides; ADEM; postexanthem encephalomyelitis; postinfectious encephalomyelitis
Parent terms: is a encephalomyelitis; is a Demyelinating Autoimmune Diseases, CNS; is a viral infectious disease
